Nonseminomatous germ cell tumor
Homo sapiens, Enrichr library Rare Diseases AutoRIF Gene Lists

Set type: genes associated with a disease
Resource: https://amp.pharm.mssm.edu/geneshot/

Genes (86):
ABO, ACR, ADA, AFP, ALPP, APC, ASPN, ATF7IP, ATM, ATRX, BAK1, BLM, C2, C3AR1, CADM1, CARS1, CCL2, CCS, CD163, CD4, CD68, CDK19, CDKN1B, CEACAM5, CEACAM8,
CXCL12, DAXX, DMRT1, EGF, EGFR, ERBB2, FASN, FES, FGF4, G6PD, GEM, GK, GLA, GPI, GSTP1, HMGA1, HMGA2, INA, KIT, KITLG, MAGEA1, MAGEA3, MAGEA4, MAGEB2, MAJIN,
MIB1, MKI67, MMP2, MMP9, MOS, NODAL, NPS, NT5E, OSCAR, PATZ1, PCNA, POLE, POR, POU5F1, PRDM1, PRKACB, PTEN, PTS, SAGE1, SOX17, SOX2, SPRY4, SRI, SSX2, ST3GAL5,
TCF3, TEAD4, TERT, TGFB1, THBS1, TNF, TP53, TRIM44, TTN, VIP, YAP1
